Gene list: STX5
Species: Homo sapiens
Database: Enrichr library BioPlex 2017
Set type: proteins that physically interact with the named protein or belong to its complex
Resource: http://bioplex.hms.harvard.edu/

Genes (32):
ACADS ARFGAP1 CCDC107 CLEC12A CNGA3 CSGALNACT2 DKK3 DTNBP1 FAAP100 HAUS1 HMMR IL20RA IL4R INSYN2A MANSC1 RBM26 SCFD1 SEC22B SNAP29 SRPRB STX12 STX18 STX3 STX6 STX7
TACC1 TMEM171 TMEM266 TNPO3 TRPM8 USE1 VAMP4
